Organism: Dictyostelium discoideum
Source: Gene Ontology annotations
Aspect: molecular function
Evidence codes: ISS sequence or structural similarity

Genes annotated directly (1):
- ncfA (cytosolic factor p67): enables, ISS PMID:15950752

GO term: superoxide-generating NADPH oxidase activator activity
Binds to and increases the activity of the enzyme superoxide-generating NADPH oxidase.
Identifier: GO:0016176
Parent terms: is a enzyme activator activity
